suppurative otitis media
Homo sapiens, Alliance of Genome Resources disease annotations

A otitis media which involves inflammation of the middle ear with infected effusion containing pus.

Identifier: DOID:11506
Synonyms: otitis media with effusion - purulent; Purulent Otitis Media
Parent terms: is a otitis media; is a Suppuration
Evidence codes: IEP expression pattern

Associated genes (3):
- IFNG (interferon gamma): marker, IEP PMID:19640314
- TLR2 (toll like receptor 2): marker, IEP PMID:22883581
- TLR4 (toll like receptor 4): marker, IEP PMID:22883581
